PD096179
Homo sapiens, Probes & Drugs

Targets (8):
- ALPL (alkaline phosphatase, biomineralization associated): biochemical pActivity 5.41
- AMPC: biochemical pActivity 4.25
- DNAB: biochemical pActivity 5.27
- GAA (alpha glucosidase): biochemical pActivity 4.3
- KDM4E (lysine demethylase 4E): biochemical pActivity 5.9
- LAP (Laryngeal adductor paralysis): biochemical pActivity 5.54
- PTPN11 (protein tyrosine phosphatase non-receptor type 11): biochemical pActivity 4.9
- RAD51 (RAD51 recombinase): biochemical pActivity 6.08
